abnormal superior vagus ganglion morphology
Mus musculus, Mouse Genome Informatics, Mammalian Phenotype annotations of single-gene genotypes

any structural anomaly of the upper ganglion of the vagus nerve located at the jugular foramen

Identifier: MP:0001101
Synonyms: abnormal superior vagus ganglia morphology; abnormal superior vagus ganglion of the vagus (X) nerve morphology
Parent terms: is a abnormal vagus ganglion morphology
Child terms with annotated genes: small superior vagus ganglion (16)

Genes whose perturbation gives this phenotype (4):
- Neurog1 (neurogenin 1): Neurog1<tm1And>/Neurog1<tm1And> PMID:9539122
- Mecom (MDS1 and EVI1 complex locus): Mecom<tm1Mmor>/Mecom<tm1Mmor> PMID:9256345
- Hoxa1 (homeobox A1): Hoxa1<tm1Ipc>/Hoxa1<tm1Ipc> PMID:1680563
- Nrg1 (neuregulin 1): Nrg1<tm1Cbm>/Nrg1<tm1Cbm> PMID:7477375; Nrg1<tm2Cbm>/Nrg1<tm2Cbm> PMID:7477375

Further genes annotated to more specific terms (15):
Panx2 Clca1 B2m B9d2 Lypd6 Cdk6 2210408I21Rik Sun1 Cst3 Dnm2 Casr Bfsp1 Erbb2 Polb Med1
